NCIH2444
Homo sapiens, Harmonizome dataset CCLE Cell Line Gene Expression Profiles

disease: non-small cell lung cancer (Cell Line Ontology, CLO_0008076)

Set type: cell line
Association: gene-cell line associations by differential expression of gene across cell lines
Measurement: gene expression by microarray

High expression (207):
RND1, CCDC71L, GAPDH, LOC100507384, SAV1, POLB, LOC100289495, INHBA, PRSS22, FNDC11, ZFAND2A, ZC3H12A, DTX2, SLCO2A1, FBXL14, TRAPPC1, PTGS2, EIF4EBP1, COA8, NXT1, SH2D3A, CSF2, RBP1, DPP9, CLSTN3,
RNF39, HCG4, VNN3P, MAP3K9, TRIP10, FUT8, RNPEPL1, LIPG, RHBDF2, SPMIP8, TNIP1, DDA1, STYXL1, ODAPH, STYK1, INSIG1, LOC100049716, ARPC1A, LDLR, RNASE1, GLRA2, SERINC2, PGLYRP3, LCN2, COG5,
IL11, BPIFA1, KLC2, GNB2, AKR1D1, TNFSF11, FNDC9, B4GALNT3, ABCB8, LIMK1, CXCL1, TNFAIP2, DDHD2, GPR153, MOSPD3, PTTG3P, BBLN, PHF1, CALM3, HMGCS1, CSHL1, CSTB, IER3, EML2, TLX3,
SFT2D1, TRIM8, SHKBP1, DLST, VGLL2, SAT1, SETD9, DRAP1, MAPK9, ETNK2, LSM1, WFDC2, SPMIP4, CLDN10, TMEM120A, NEDD9, COXFA4L3, SMURF1, GLI4, MICA, NLRP13, CXCL8, POU4F3, TINAGL1, LTBR,
VWA1, TAC1, RNF7, LOC100506431, WBP2, CSF3, AP3M2, PREP, MDH2, ZFAND3, SEC61G, LOC100507530, CEACAM19, CLTB, THBD, IGF2BP2, KRTAP3-1, BUD31, ERO1A, FXYD5, ATP6V0D2, RNF32-DT, GCM1, IL1B, PPDPF,
PLAUR, PIP, TGFB1, FKBP8, IL6, DYNLRB1, PHLDB3, CDC50B, FLJ23867, GFRA4, KIAA1191, PAK6, GET4, AKAP3, DNAJB6, NAMPT, SOD2, MARK4, EPHB6, CARD11, LOC100507443, CDKN3, C6orf52, TMEM53, OR1Q1,
GOLT1A, ADAP1, CHMP2B, GOT1, CEBPD, LINC01558, PCAT6, ANKRD65, DNAJC5G, CLDN12, INTS1, CAPN12, ZNF542P, SLC22A14, MRPL52, RHOC, LOC729970, FNTA, CTSZ, UCHL3, ICAM1, SOCS3, SPATA32, KRTAP4-12, TRBV10-2,
PTTG1, TEAD3, PANX2, FLII, PAX1, IGFBP4, PELO, BCL3, DBNL, RHCE, AFDN, BPGM, NLGN2, TRBC2, RBM42, SLAMF9, HDGF, ADAM8, IL36G, PRSS1, JPH3, HDAC9, NTNG1, KLC3, KRT86,
SPAG4, NOX5, ANLN, MRGBP, ACOXL, HAND1, IL37

Low expression (346):
PRMT7, SUZ12, NFATC3, BORCS7, IVD, METTL8, TTPA, LINC00597, BLTP2, RAD51D, GRSF1, TAS2R9, OTUD4, ZSCAN32, XPC, INSL6, RRN3P2, LOC340017, VMA12, GOSR1, FTSJ3, LOC100507419, LRRTM4, CPXCR1, BAG1,
IFT38, FAM228A, TENT4B, ALG1, TRBV25-1, CUL4A, DDX5, TAF1, ZFX, DACH2, IFNA21, USP7, TIGIT, PDCD7, AFG3L2, GGNBP2, UBP1, PEX12, INTS14, KAT6B, DNAJB7, PGBD3, PXDNL, TRAPPC2, PSMD7,
TEFM, ZNF764, RNF34, FBXO31, IREB2, PPM1D, HEXIM1, PALB2, C11orf87, MAB21L1, SLC24A1, TUBGCP5, ACKR5, MMRN2, CD163, CYP20A1, ZNF830, ABHD15, DUSP19, VARS2, HNRNPDL, ZBED1, THUMPD1, ADI1, RBM6,
RSPO2, MRGPRX1, CCDC174, RPL27A, MTMR10, ERI2, FMR1, IMP3, MED18, RPS27A, EARS2, GABPB1-IT1, MFAP3, ATMIN, VHL, NOL11, MSH3, ADAMDEC1, AMELX, ZNF770, BTN1A1, DDX28, SERTM1, TKTL2, LINC00473,
TOE1, ULK3, SMG7-AS1, XYLB, ADAMTS9-AS1, OGFOD1, ARIH1, IBA57, TERB2, CDAN1, MGC16275, COPRS, USP26, DCTN5, CTDSPL2, LUC7L, DGCR8, TAOK1, LOC100506286, SALL1, ATXN1L, AMH, ZMAT4, EIF3J, GEN1,
DDX17, TTTY10, HAO2, SETD2, FFAR4, NUFIP2, ZNF490, ADAT1, PMCH, FSIP1, ZNF500, OMD, PBRM1, SRSF7, SNUPN, SPG7, FAN1, TEPSIN, TANGO6, EDC4, DHX9, SMCHD1, UTP20, CCDC81, BRCC3,
MCF2, FAM13B, THOP1, TMEM132B, NFATC2IP, MTCH2, USP36, MEF2A, WDR73, LRRC3B, FBXO9, MFAP1, COX18, PBLD, CIAPIN1, NOP14, TTLL13, DCX, EXTL2, EIF1AY, LOC100129104, FASTKD5, SRSF3, IHO1, TTL,
SUGT1P3, CBR4, TRPM7, ABHD14A, LMOD2, IFT122, SNX31, PNOC, DKFZp451B082, RAB12, DOT1L, TRAV17, CSNK1G1, METTL21A, CDKN2AIP, NFYB, COL24A1, STXBP5L, HNRNPU, MAT2A, CENPU, DIS3L2, LRP2BP, CCNT1, CRNKL1,
MTFMT, CEP68, ANGPTL7, USP34, KIF6, LOC100506922, NFX1, ZNF765, DCAF4L1, THRAP3, STIM2, ZNF252P-AS1, QRICH1, TATDN2, PIGN, CYP2C8, EML5, ZNF513, IPO9, SMARCA5, PECR, C2orf68, WDR45, MSL3, KRT35,
ZC3H11D, RCCD1, CHM, SLC39A3, FAM9B, POLDIP2, PDS5A, IL4, PPIEL, C15orf40, TCF12, ADCY10, FSAF1, POLG, UTP14A, TATDN3, EPC2, CASC2, ZNF207, ELF2, KDM2B, SIN3A, LIN54, ERICH5, SEPSECS,
TOB2, CELF6, B3GALNT2, GUF1, TMEM204, SPATA2L, KBTBD4, ID2, EXOSC2, SNAPC4, CCR6, LINC02716, TIMM8A, TMEM64, ASB17, STK36, TADA2A, DDX52, MUM1, INTS7, RUNX1T1, PRRT1, FOXA3, RPUSD2, SPAST,
USE1, DDX19A, ZNF271P, TUFM, HERC2, SDF2, F13B, HMGB4, NOL8, RRN3, UBFD1, MRPS25, C19orf44, PCDH15, CASP3, TAC4, ATAD5, IL33R, RIT2, MAGI2-AS3, MYL5, SPOUT1, RBM45, CREBBP, TDRD6,
OTOGL, NSRP1, LOC100133039, ELK4, SNRK, COL28A1, PEAK1, UTP6, MAEA, EPHA6, VSIG2, EFL1, EXOG, CPO, RNF168, CAPRIN1, RBM4B, ZNF200, ZNF174, PROM1, NUCLEOLIN, JADE1, ALG13, PHAF1, UBR3,
PIKFYVE, FLG2, ABHD17B, PPP1R8, THAP11, PREPL, CRAMP1, ZNF189, ANAPC7, ATP6V0A2, PIGW, SLC30A9, PIGS, RNF217-AS1, RAD50, SMG1, LAG3, LRPAP1, FAM193A, LOC100505784, UVSSA
